Organism: Homo sapiens
Source: DSigDB
Evidence: approved drug, PubChem bioassay activity

Targets (2):
- MRGPRX1 (MAS related GPR family member X1)
- NLRP1 (NLR family pyrin domain containing 1)

Compound: erythromycin ethylsuccinate
